T cell apoptotic process
Homo sapiens, Gene Ontology annotations

Any apoptotic process in a T cell, a type of lymphocyte whose defining characteristic is the expression of a T cell receptor complex.

Identifier: GO:0070231
Synonyms: programmed cell death of T cells by apoptosis; T lymphocyte apoptosis; T-cell apoptosis; T-lymphocyte apoptosis
Parent terms: is a lymphocyte apoptotic process
Child terms with annotated genes: activation-induced cell death of T cells (3); thymocyte apoptotic process (1)
Aspect: biological process
Evidence codes: IDA direct assay; IEA electronic annotation; IMP mutant phenotype; ISS sequence or structural similarity

Genes annotated directly (6):
- FASLG (Fas ligand): involved in, IDA PMID:17076679
- EBF4 (EBF transcription factor 4): involved in, IMP PMID:35939714
- CLC (Charcot-Leyden crystal galectin): involved in, IDA PMID:17502455
- RIPK1 (receptor interacting serine/threonine kinase 1): involved in, ISS; IEA
- LMBR1L (limb development membrane protein 1 like): involved in, ISS; IEA
- SIVA1 (SIVA1 apoptosis inducing factor): involved in, IMP PMID:16491128

Further genes annotated to more specific terms (3):
AKT1 FAS GLI3
